E2F transcription factor 1 (E2F1)
Therapeutic Target Database, clinical trial target

Gene: E2F1
Synonyms: pRB-binding protein E2F-1; Transcription factor E2F1; Retinoblastoma-binding protein 3; Retinoblastoma-associated protein 1; RBBP3; RBBP-3; RBAP-1; PBR3; E2F-1
Function: The DRTF1/E2F complex functions in the control of cell-cycle progression from G1 to S phase. E2F1 binds preferentially RB1 in a cell-cycle dependent manner. It can mediate both cell proliferation and TP53/p53-dependent apoptosis. Blocks adipocyte differentiation by binding to specific promoters repressing CEBPA binding to its target gene promoters. Positively regulates transcription of RRP1B. Transcription activator that binds DNA cooperatively with DP proteins through the E2 recognition site, 5'-TTTC[CG]CGC-3' found in the promoter region of a number of genes whose products are involved in cell cycle regulation or in DNA replication.

Drugs by highest clinical status
Phase 1: ARQ-171 (modulator)
